Organism: Homo sapiens
Source: Probes & Drugs

Targets (20):
- RECQL (RecQ like helicase): biochemical pActivity 5.25
- MCL1 (MCL1 apoptosis regulator, BCL2 family member): cellular pActivity 6.36
- POLB (DNA polymerase beta): biochemical pActivity 5.95
- KDM4E (lysine demethylase 4E): biochemical pActivity 4.8
- SMN1 (survival of motor neuron 1, telomeric): biochemical pActivity 4.9
- TDP1 (tyrosyl-DNA phosphodiesterase 1): biochemical pActivity 5.0
- ERVW-1 (endogenous retrovirus group W member 1, envelope): biochemical pActivity 4.92
- ALDH1A1 (aldehyde dehydrogenase 1 family member A1): biochemical pActivity 4.45
- KMT2A (lysine methyltransferase 2A): biochemical pActivity 4.85
- USP2 (ubiquitin specific peptidase 2): biochemical pActivity 4.55
- BLM (BLM RecQ like helicase): biochemical pActivity 4.9
- PTPN7 (protein tyrosine phosphatase non-receptor type 7): biochemical pActivity 4.81
- FTL (ferritin light chain): biochemical pActivity 4.6
- DUSP6 (dual specificity phosphatase 6): biochemical pActivity 4.6
- MEN1 (menin 1): biochemical pActivity 4.85
- MAPT (microtubule associated protein tau): biochemical pActivity 4.62
- HPGD (15-hydroxyprostaglandin dehydrogenase): biochemical pActivity 4.55
- FFP: biochemical pActivity 4.25
- TGR: biochemical pActivity 4.7
- ALOX12 (arachidonate 12-lipoxygenase, 12S type): biochemical pActivity 5.5

Compound: Eicosatetraynoic Acid
